Relations of Homo sapiens KLF2 in curated interaction databases, through Pathway Commons

KLF2 interacts with APOA1 (BIND) [PMID 15735666]; ATM (BIND) [PMID 15735666]; BIRC2 (BIND) [PMID 15735666]; BIRC3 (BIND) [PMID 15735666]; CCND1 (BIND) [PMID 15735666]; CD82 (BIND) [PMID 15735666]; CREBBP (BioGRID) [PMID 21482710]; CSTF3 (BIND) [PMID 15735666]; CTSD (BIND) [PMID 15735666]; CXCL3 (IntAct) [PMID 33179750]; DDB2 (BIND) [PMID 15735666]; DDX39A (BioGRID) [PMID 32393512]; DLG2 (BIND) [PMID 15735666]; EHD1 (BIND) [PMID 15735666]; ELAVL1 (BioGRID) [PMID 19322201]; EP300 (BioGRID/HPRD) [PMID 15136591, 21482710]; FBXW7 (BioGRID) [PMID 23507969]; FGF4 (BIND) [PMID 15735666]; FLI1 (BIND) [PMID 15735666]; FLRT1 (BIND) [PMID 15735666]; FOSL1 (BIND) [PMID 15735666]; FOXO1 (IntAct) [PMID 18713968]; GAL (BIND) [PMID 15735666]; GATA5 (BioGRID) [PMID 11375995]; GATA6 (BioGRID) [PMID 11375995].
KLF2 interacts with GSK3B (BioGRID) [PMID 23507969]; GSTP1 (BIND) [PMID 15735666]; GTF2H1 (BIND) [PMID 15735666]; HBB (BIND) [PMID 15735666]; HBE1 (BIND) [PMID 15735666]; IGF2 (BIND) [PMID 15735666]; IGF2-AS (BIND) [PMID 15735666]; IL31 (IntAct) [PMID 33179750]; KAT2B (IntAct/DIP/BioGRID) [PMID 16617118]; LMO1 (BIND) [PMID 15735666]; LSM8 (HPRD) [PMID 15231747]; MEN1 (BIND) [PMID 15735666]; MMP1 (BIND) [PMID 15735666]; MRPL23 (BIND) [PMID 15735666]; MYC (BioGRID) [PMID 33198785]; NCAM1 (BIND) [PMID 15735666]; NDRG1 (HPRD) [PMID 17220478]; NUP98 (BIND) [PMID 15735666]; PC (BIND) [PMID 15735666]; PLEKHB1 (BIND) [PMID 15735666]; PRCP (BIND) [PMID 15735666]; PSME3 (BioGRID) [PMID 26776519]; PYGM (BIND) [PMID 15735666]; RASGRP2 (BIND) [PMID 15735666]; RBL1 (BIND) [PMID 15735666].
KLF2 interacts with RELA (BIND) [PMID 15735666]; RRM1 (BIND) [PMID 15735666]; SF1 (BIND) [PMID 15735666]; SLC1A2 (BIND) [PMID 15735666]; SLC3A2 (BIND) [PMID 15735666]; SLC6A5 (BIND) [PMID 15735666]; SMURF1 (IntAct/BioGRID) [PMID 21382345]; SPI1 (BIND) [PMID 15735666]; SYT8 (BIND) [PMID 15735666]; TCN1 (BIND) [PMID 15735666]; TMEM41B (BIND) [PMID 15735666]; TNFSF10 (IntAct) [PMID 33179750]; TRIM5 (BIND) [PMID 15735666]; TRIM6 (BIND) [PMID 15735666]; TSPAN32 (BIND) [PMID 15735666]; UVRAG (BIND) [PMID 15735666]; WEE1 (BIND) [PMID 15735666]; WWP1 (BioGRID/HPRD) [PMID 11375995, 15003522, 33198785]; ZPR1 (BIND) [PMID 15735666].